Organism: Danio rerio
Source: Alliance of Genome Resources curated wild-type expression
Aspect: zebrafish anatomy

Genes expressed here (9):
- myo3a (myosin IIIA): (Adult, immunohistochemistry) PMID:19137585
- cadm3 (cell adhesion molecule 3): (Larval:Days 7-13, immunohistochemistry) PMID:21456004
- crb2b (crumbs cell polarity complex component 2b): (Adult, immunohistochemistry) PMID:32817065
- toporsa (topoisomerase I binding, arginine/serine-rich a): (Larval:Day 4, immunohistochemistry) PMID:21159800
- cerkl (CERK like autophagy regulator): (Adult, RNA in situ) PMID:23671706; (Larval:Day 4, immunohistochemistry) PMID:24735978
- crb2a (crumbs cell polarity complex component 2a): (Adult, immunohistochemistry) PMID:32817065; (Larval:Day 5, immunohistochemistry) PMID:31015218
- syt2b (synaptotagmin IIb): (Adult, RNA in situ) PMID:34468021
- pcdh15b (protocadherin-related 15b): (Larval:Day 5, immunohistochemistry) PMID:41995082
- clrn1 (clarin 1): (Larval:Days 7-13, immunohistochemistry) PMID:24045267; (Adult, immunohistochemistry) PMID:24045267; 1 more

Structure: photoreceptor inner segment layer
Layer of the retina composed of the inner segments of the photoreceptor cells.
Identifier: ZFA:0001465
Synonyms: photoreceptor inner segment layers
Parent terms: is a anatomical entity; is a portion of tissue; part of retinal photoreceptor layer
